# CASP8AP2

Organism: Homo sapiens
Source: Enrichr library Enrichr Submissions TF-Gene Coocurrence
Set type: genes that most often occur with a transcription factor in gene lists submitted by users
Resource: http://amp.pharm.mssm.edu/Enrichr

Genes (299):
COLEC11, GINS1, BOD1L1, SYNCRIP, SMC5, CHEK1, NCOA3, SRSF10, CTDSP2, NUP107, CCNB2, CDK1, KIF15, MCM7, CDC20, CEP290, PDS5B, ECT2, MCM8, TAOK1, KPNA2, ALMS1, FIGNL1, EZH2, ESF1,
CCNB1, HOOK3, POLR1B, SMARCAD1, DEK, DMTF1, ASPM, SASS6, MTF2, SPDL1, CTDSPL2, BRCA1, WDR76, SMC6, CDC25A, TTK, FEN1, BUB1B, NPAT, ZZZ3, CHD6, CSE1L, BARD1, KNTC1, CENPK,
PIK3CA, TOP2A, UBE2T, SLF2, BBX, ATRX, HAUS6, EXO1, TOP1, BAZ1A, STIL, UBE2C, GMNN, E2F8, PPIG, HAT1, NUP153, SMC4, BUB1, RBL1, NUSAP1, MMS22L, CKAP2, AKAP11, LRIG1,
SCAF11, RSF1, RRM1, PCM1, PRPF40A, USP1, HSPH1, BRIP1, KIF23, RB1CC1, NSD2, SRSF1, NCAPD2, DTL, BLM, UHRF1, POLA1, LMNB1, FBXO5, ARID4A, CCP110, ATM, ZNF148, CCDC88A, ARHGAP5,
CBX5, RRM2, CHEK2, BRCA2, EFNA2, ANKRD26, SKP2, BPTF, NASP, QSER1, MCM10, MSH6, MYBL2, NEMF, STMN1, TOP2B, PPP1R12A, TTC14, TIPIN, ATAD2, PNN, PHIP, TOPBP1, POLQ, PPIP5K2,
AKAP12, CKS2, DHFR, SHCBP1, DNMT1, PCNA, SMG1, MDN1, POLE2, MED13, MSH2, KIF4A, CEP55, CEP57, LUC7L3, MCM4, MELK, BHLHE40, DDR2, ESCO1, SGO2, CDC6, MGA, VPS13A, CREB1,
MKI67, NKTR, CLSPN, PHF3, MCM5, HELLS, HOOK1, FANCM, POLR1G, ERBIN, SMARCA5, SACS, DST, NDC80, TRAF3, SMC2, EEA1, PRP4K, KIF18A, ARHGAP11A, SETX, USP34, EGR1, RAD51AP1, MYSM1,
RIF1, MCM6, SUZ12, AURKB, EPRS1, ASF1B, ETAA1, ARID4B, SMC3, RANBP2, PBRM1, FANCA, PRRC2C, APC, BIRC6, MIS18BP1, OSBPL8, SLF1, ESCO2, SYNE2, CEP152, DUT, ZNF292, LCOR, GOLGA4,
MATR3, HNRNPU, TPR, KTN1, AURKA, HOOK2, NAA15, ANLN, HMGB2, CENPC, ATAD5, CELSR1, ROCK1, DBF4, RACGAP1, BIRC5, RBBP8, ORC6, NCAPG2, PXDN, TIMELESS, ZNF638, BAZ2B, MAD2L1, CDCA8,
DNAJC9, CEP192, XPO1, ROCK2, RFC3, NOP58, CEP170, AKAP9, CHD9, PBK, STAG2, DLGAP5, PDPK1, JUN, PRIM1, NCAPG, BDP1, CEP350, CENPQ, THOC2, HSP90AA1, CDCA7, REV3L, CCNE2, VPS13C,
KIF20B, RAD50, CDC7, PRKDC, CHD1, KIF11, PSIP1, GCC2, TRPM7, FAM111A, ZMYM2, DNA2, TPX2, UTRN, CENPE, NIPBL, WNK1, PIK3C2A, SMCHD1, HMMR, NUF2, HNRNPA2B1, PNISR, MCM3, STAG1,
PLK4, CENPF, ANKRD12, KNL1, JMJD1C, TRIP11, G2E3, DHX15, WDHD1, TMPO, DMXL1, PRC1, CHAF1A, AHCTF1, TFRC, CD2AP, RFC4, RFC1, RICTOR, CCAR1, LBR, CCNA2, BCLAF1, MCM2
